microRNA set: positive regulation of JNK cascade
Species: Mus musculus
Database: miEAA, miRPathDB GO Biological process mature

microRNAs (1):
mmu-miR-33-5p
